LITOXETINE
Homo sapiens, Probes & Drugs

Targets (9):
- HTR2B (5-hydroxytryptamine receptor 2B): biochemical pActivity 6.0
- SLC6A2 (solute carrier family 6 member 2): cellular pActivity 5.52
- HTR7 (5-hydroxytryptamine receptor 7): biochemical pActivity 5.36
- HTR4 (5-hydroxytryptamine receptor 4): biochemical pActivity 5.56
- HTR2A (5-hydroxytryptamine receptor 2A): biochemical pActivity 6.1
- HTR2C (5-hydroxytryptamine receptor 2C): biochemical pActivity 6.65
- SLC6A4 (solute carrier family 6 member 4): modulator; cellular pActivity 8.23
- HTR3A (5-hydroxytryptamine receptor 3A): biochemical pActivity 5.99
- SLC6A3 (solute carrier family 6 member 3): cellular pActivity 5.53
